# substratedependent

Organism: Homo sapiens
Source: Harmonizome dataset GeneRIF Biological Term Annotations
Set type: biological term
Association: gene-biological term associations from literature-supported statements describing functions of genes
Measurement: association by literature curation

Genes (8):
- NAT1 (N-acetyltransferase 1)
- CYP27A1 (cytochrome P450 family 27 subfamily A member 1)
- PTGS2 (prostaglandin-endoperoxide synthase 2)
- LRRK2 (leucine rich repeat kinase 2)
- ROCK1 (Rho associated coiled-coil containing protein kinase 1)
- MUSK (muscle associated receptor tyrosine kinase)
- SLC4A1 (solute carrier family 4 member 1 (Diego blood group))
- CRYAA (crystallin alpha A)
